microRNA set: MBD1
Species: Homo sapiens
Database: miEAA, miRTarBase mature

microRNAs (31):
hsa-miR-10a-5p, hsa-miR-1234-3p, hsa-miR-129-5p, hsa-miR-150-5p, hsa-miR-18a-3p, hsa-miR-18a-5p, hsa-miR-18b-5p, hsa-miR-1913, hsa-miR-195-5p, hsa-miR-25-3p, hsa-miR-324-3p, hsa-miR-3672, hsa-miR-4524a-3p, hsa-miR-4707-3p, hsa-miR-4731-5p, hsa-miR-4735-3p, hsa-miR-4761-5p, hsa-miR-4797-5p, hsa-miR-5007-5p, hsa-miR-5089-5p, hsa-miR-5589-5p, hsa-miR-615-3p, hsa-miR-619-5p, hsa-miR-6504-3p, hsa-miR-6506-5p,
hsa-miR-6778-3p, hsa-miR-6814-5p, hsa-miR-6864-3p, hsa-miR-7107-5p, hsa-miR-7151-3p, hsa-miR-8055
